Gene class: Single cell expression cluster 69: Urothelial cells - Basic cellular functions
Species: Homo sapiens
Database: Human Protein Atlas

Genes (117):
ABCC5, ACER2, ACSM6, ADGRF1, AHR, AKR1C2, ALKAL1, ANKRD50, ATP1A4, BCAT2, BMP2, BTBD16, C3orf52, CBLC, CDC50B, CDKL5, CLCN3, CXADR, CYP4F11, CYP4F8, DAPP1, DCLRE1C, DGKH, DHRS2, DNM1L,
DSG2, DTX4, EFCAB14, EFL1, EGLN3, ELF4, ELOVL6, ENSG00000283321, ENTPD3, ENTPD7, FA2H, FRMD6, FRMD8, GAN, GAREM1, GCLC, GCN1, GNL3, GPRC5A, GPX2, GRHL3, HACD3, HOOK3, HPGD, ITGA3,
LAMB3, LCE1E, MAST4, MDM2, MID2, MNT, MORC3, MROH2A, MT-ND4L, MYCL, NIPAL1, NPAS2, OAS1, OR10H1, PADI3, PEX13, PI4KB, PLA2G2F, PLCD3, PLEC, PPARG, PTER, PTGR1, PTP4A2, RAB10,
RAB38, RHBDL2, SCUBE2, SEMA3C, SEMA4B, SEPTIN10, SEPTIN9, SETX, SHH, SHROOM1, SNCG, SOWAHB, SOWAHC, SPIRE2, SPOCD1, SPTSSB, SQLE, SRC, SREBF1, SSH3, STYK1, TMC1, TMC7, TMEM51, TMEM97,
TNFRSF21, TOM1L2, TRAF4, TRIM31, TSPAN15, UGT1A6, UGT1A8, UPK1A, UPK2, UPK3A, USP31, VGLL3, WASL, WSB2, ZNF430, ZNF486, ZNF562
